# glycolipid biosynthetic process

Organism: Homo sapiens
Source: Gene Ontology annotations
Aspect: biological process
Evidence codes: IBA biological aspect of ancestor; IDA direct assay; IEA electronic annotation; ISS sequence or structural similarity; TAS traceable author statement

The chemical reactions and pathways resulting in the formation of glycolipid, a class of 1,2-di-O-acylglycerols joined at oxygen 3 by a glycosidic linkage to a carbohydrate part (usually a mono-, di- or tri-saccharide).

Genes annotated directly (9):
- B3GNT5 (UDP-GlcNAc:betaGal beta-1,3-N-acetylglucosaminyltransferase 5): involved in, TAS PMID:11384981
- GBA1 (glucosylceramidase beta 1): involved in, IDA PMID:24211208; IDA PMID:26724485; IEA
- GBA2 (glucosylceramidase beta 2): involved in, ISS; IEA
- GBGT1 (globoside alpha-1,3-N-acetylgalactosaminyltransferase 1 (FORS blood group)): involved in, TAS PMID:10506200
- SCCPDH (saccharopine dehydrogenase (putative)): involved in, IBA
- ST3GAL2 (ST3 beta-galactoside alpha-2,3-sialyltransferase 2): involved in, IDA (has input beta-D-Gal-(1->3)-beta-D-GalNAc-(1->4)-beta-D-Gal-(1->4)-beta-D-Glc-(1<->1')-Cer; has output alpha-Neu5Ac-(2->3)-beta-D-Gal-(1->3)-beta-D-GalNAc-(1->4)-beta-D-Gal-(1->4)-beta-D-Glc-(1<->1')-Cer(1-); has input beta-Gal-(1->3)-beta-GalNAc-(1->4)-[alpha-Neu5Ac-(2->8)-alpha-Neu5Ac-(2->3)]-beta-Gal-(1->4)-beta-Glc-(1<->1')-Cer(2-); has output alpha-Neu5Ac-(2->3)-beta-Gal-(1->3)-beta-GalNAc-(1->4)-[alpha-Neu5Ac-(2->8)-alpha-Neu5Ac-(2->3)]-beta-Gal-(1->4)-beta-Glc-(1<->1')-Cer(3-); has input beta-D-galactosyl-(1->3)-N-acetyl-beta-D-galactosaminyl-(1->4)-[alpha-N-acetylneuraminosyl-(2->8)-alpha-N-acetylneuraminosyl-(2->3)]-beta-D-galactosyl-(1->4)-beta-D-glucosyl-(1<->1')-ceramide(2-)) PMID:9266697
- ST3GAL4 (ST3 beta-galactoside alpha-2,3-sialyltransferase 4): involved in, IDA (has input beta-D-Gal-(1->3)-beta-D-GalNAc-(1->4)-beta-D-Gal-(1->4)-beta-D-Glc-(1<->1')-Cer; has output alpha-Neu5Ac-(2->3)-beta-D-Gal-(1->3)-beta-D-GalNAc-(1->4)-beta-D-Gal-(1->4)-beta-D-Glc-(1<->1')-Cer(1-); has input alpha-N-acetylneuraminosyl-(2->3)-[beta-D-galactosyl-(1->3)-N-acetyl-beta-D-galactosaminyl-(1->4)]-beta-D-galactosyl-(1->4)-beta-D-glucosyl-(1<->1')--N-acylsphingosine(1-); has output alpha-N-acetylneuraminosyl-(2->3)-beta-D-galactosyl-(1->3)-N-acetyl-beta-D-galactosaminyl-(1->4)-[alpha-N-acetylneuraminosyl-(2->3)]-beta-D-galactosyl-(1->4)-beta-D-glucosyl-(1<->1')-N-acylsphingosine(2-)) PMID:8288606; IBA
- ST3GAL6 (ST3 beta-galactoside alpha-2,3-sialyltransferase 6): involved in, IDA PMID:10206952; IBA
- ST8SIA6 (ST8 alpha-N-acetyl-neuraminide alpha-2,8-sialyltransferase 6): involved in, ISS PMID:11980897

Genes annotated directly: involved in, IEA (5):
- GAL3ST1 (galactose-3-O-sulfotransferase 1)
- GAL3ST4 (galactose-3-O-sulfotransferase 4)
- GAL3ST2 (galactose-3-O-sulfotransferase 2)
- GAL3ST3 (galactose-3-O-sulfotransferase 3)
- UGT8 (UDP glycosyltransferase 8)

Further genes annotated to more specific terms (69):
PIGS, ST8SIA2, PIGW, PIGH, PIGG, GPAA1, ST8SIA4, ST6GALNAC6, PIGB, ST6GALNAC4, SPTSSA, PIGA, SPTLC1, DPM1, ST6GALNAC3, PIGV, PIGZ, CWH43, ST3GAL5, PIGT, PIGM, PIGU, DPM3, PIGN, ST8SIA1,
DEGS1, PIGK, ST3GAL1, B4GALNT1, B3GALNT1, A4GALT, DPM2, PGAP4, PIGL, ST8SIA3, KDSR, PGAP3, CERS2, TM9SF2, CERK, PIGO, SPTLC2, LARGE1, A3GALT2, PIGC, FUT1, FUT2, FA2H, MPPE1, ST8SIA5,
PGAP2, PIGQ, ARV1, PIGY, B4GALT4, PIGP, ST6GALNAC5, B4GALT5, PIGF, UGCG, ST3GAL3, PLEKHA8, FUT4, PIGX, SLC30A5, B3GALT4, FUT6, B4GALT6, FUT9

Identifier: GO:0009247
Synonyms: glycolipid anabolism; glycolipid biosynthesis; glycolipid formation; glycolipid synthesis
Parent terms: is a glycolipid metabolic process; is a lipid biosynthetic process; is a carbohydrate derivative biosynthetic process
Child terms with annotated genes: GPI anchor biosynthetic process (31); glycosphingolipid biosynthetic process (42); galactolipid biosynthetic process (3); dolichol phosphate mannose biosynthetic process (3)
